# TBX4 (T-box transcription factor 4)

Organism: Homo sapiens
Source: ChEA3 tissue library, breast
Content: genes co-expressed with the factor in samples of this tissue

Co-expressed genes (300):
AC005255.6, GSTM2P1, RP11-402P6.15, SLC66A2P1, AC118758.1, STOML1, SLC25A5P9, PRM3, SOX21, IL27, CFL1P8, KRT35, RP11-139E19.2, CDH16, CTD-2026D23.1, SLC22A11, OR2J3, PPP2R2B, REM2, TMEM38A, SCN2B, ASIP, CNIH2, OR51A5P, JPH3,
KRTAP12-4, RP5-1014O16.1, RPL30P6, RP11-566K19.8, KCNV2, TSEN15P3, RP11-758I14.2, OR5F2P, OR10H5, TMEM59L, MYO1H, AC016696.1, IGHV3-54, OR7A10, RP11-12D5.3, RP11-788A1.1, SLC6A18, FTLP16, RP11-643N23.2, AC006326.3, CNN2P1, ERVW-2, WBP1LP11, PITX3, RP11-457P14.6,
RP4-620E11.5, FKBP4P7, ZACNP1, OR10B1P, RP4-673D20.3, SYF2P1, RP11-347H15.6, PPY, HTR1A, TOMM22P3, PRSS3P5, FKBP4P8, KRT18P14, CTBP2P3, RP11-113D6.3, KRT3, KRTAP9-12P, RPL12P40, RP11-158C21.2, IFNA5, RP11-368M16.6, SLC22A25, RPL12P45, SDHCP1, RP1-144C9.2,
AC114783.1, AOC4P, OR5M3, RP11-350E12.5, CHCHD4P5, RP11-136I13.1, NAP1L4P2, OR7E97P, PRM2, H1-7, RP6-29D12.2, CLIC4P3, HMGN2P21, MYBPC3, KRTAP10-12, RPL6P2, CYCSP40, ACTL7A, PHOX2A, OR13J1, OR6C75, MTND4P8, RPL23AP3, CD300C, TSEN2P1,
LETM1P2, GPHB5, PSMA3P1, TEX44, TRBV10-3, GK2, FGD2, TEX26, MAGEE2, GLRA4, GEMIN8P3, KIR2DS4, OR8D2, TRBV29OR9-2, RPL23AP83, RP11-320P11.1, SRRM4, RPL36AP33, RP11-388E23.3, RPL17P35, LUZP2, TRBV7-2, TNFRSF8, TRGV5P, RP11-832N8.1,
MAPKAPK5P1, SOX3, LCN8, DEFT1P, SUPT20HL1, HRK, SLC5A11, GS1-388B5.3, RP11-629P16.1, RP11-216M21.8, C11orf87, RP11-328P23.2, CYCSP44, RP11-613E4.4, RPL12P18, RAB6B, AL356806.3, RP11-535I24.2, RP11-374M1.10, SLC29A4P1, FAM153CP, PAICSP2, LRRC3C, ZNRF4, FAM25BP,
RP11-1166P10.6, VPREB1, RP11-160N1.8, MBL3P, BSN, OR6L1P, RABGEF1, OR2AG2, OR7H1P, CRYGB, NYNRIN, RCC2P4, ATP6V1E1P1, SAGE3P, OR9Q2, C20orf202, SPATA31F3, DNAH17, TNP2, YPEL4, RP11-767C4.1, CYP11B2, ADGRB2, NPAS4, DPF1,
RPL35AP35, RUNDC3B, CTD-2021A8.2, RP11-336N8.2, OR7E19P, RHBG, CHCT1, SCRT1, CTD-2571E19.3, RPSAP65, RP11-146D12.5, NKX6-1, RPS17P8, OR7A15P, MAFA, C9orf152, RPL12P43, SLX9P3, RP11-364M6.1, RP11-340I6.5, SLC6A2, RP11-203F10.1, ABC12-47964100C23.1, ALG1L12P, FTLP4,
DKKL1P1, OR8R1P, OR14K1, CCDC63, OR7E154P, CTD-2195M18.2, CICP11, TRBV7-3, NXF2B, APOBR, KIF4B, RP11-415K20.1, RPN1, TARS2P1, OR51V1, BHLHE23, TRBV20OR9-2, KASH5, SUMO2P3, ESPNL, CCM2L, MRPS17P1, SIGLEC20P, AC073135.4, QRFP,
NTRK1, RPL23AP72, EGLN1P1, GGTLC1, ASMT, SH2D4B, TRIM60P19, RP11-561N12.5, SLC25A47P1, CD40, DBX1, AC012354.8, RP11-555K2.2, SOBP, OTP, CDV3P1, GPR148, OR1E1, KRTAP5-4, RP4-756H11.4, DOCK11P1, ZSCAN1, RP1-319M7.2, WAS, RPL23AP12,
DGKG, PHKG1P2, OR10Q2P, GAST, BMP15, RP11-149F8.4, OR2Y1, CDRT15, SPATA31C1, RP11-814E24.3, RP11-77O7.1, IGHV1-24, CTD-2587H24.1, GARIN5B, RPS2P1, POU2AF1, PAICSP3, PROK1, TCP10L3, RP11-639F1.3, ZNF813, RP11-613E4.5, OR8A1, ARF1P3, RSBN1,
HSPB9, RP11-344N17.12, FXYD2, USP17L5, RPL23AP41, GHRHR, TNIP3, TRBV11-3, PCMTD1P2, SFRP5, PRPF40B, HNRNPDLP4, RP11-497H16.7, TRBC1, ANKRD23, TEX13D, RP4-593M8.1, OR51T1, DMRTC1, GS1-259H13.7, VPS37D, RP5-1042K10.12, MTHFD2P6, GPC5, WDR87
